Organism: Homo sapiens
Source: Enrichr library DisGeNET
Set type: genes associated with a disease
Resource: https://www.disgenet.org

Genes (15):
ACE, AHSA1, AIMP2, APP, CD34, CHIT1, CRK, GBA1, GRAP2, MAPK1, MAPK14, POLDIP2, RNF19A, SNCA, SST

Gene list: Gaucher Disease, Type 3 (disorder)
